Pontine autosomal dominant microangiopathy with leukoencephalopathy
Homo sapiens, Orphanet rare diseases and associated genes

A rare genetic cerebral small vessel disease characterized by recurrent ischemic strokes, often with a predilection for the pons, with typical onset in the fourth or fifth decade of life. Patients present progressive cognitive and motor impairment with pyramidal, bulbar, and cerebellar symptoms, among others. Brain imaging shows multiple lacunar infarcts, typically with involvement of the pons, as well as variable leukoencephalopathy of the cerebral hemispheres.

Identifier: ORPHA:477749
Parent terms: is a COL4A1 or COL4A2-related cerebral small vessel disease with ischemic tendency

Associated genes (1):
- COL4A1 (collagen type IV alpha 1 chain): disease-causing germline mutation(s), PMID:27666438
